Organism: Danio rerio
Source: Gene Ontology annotations
Aspect: cellular component
Evidence codes: IBA biological aspect of ancestor; IEA electronic annotation

Genes annotated directly (1):
- ap4e1: part of, IEA; IBA

GO term: AP-4 adaptor complex
An AP-type membrane coat adaptor complex that consists of beta4, epsilon, mu4 and sigma4 subunits and is found associated with membranes in the trans-Golgi network; it is not clear whether AP-4 forms clathrin coats in vivo.
Identifier: GO:0030124
Parent terms: is a AP-type membrane coat adaptor complex
